# abnormal gastrointestinal motility

Organism: Rattus norvegicus
Source: Rat Genome Database, Mammalian Phenotype annotations

anomaly in the propulsive movements of the digestive system, resulting in the transit of the contents along the gastrointestinal tract

Genes whose perturbation gives this phenotype (1):
- Ghsr (growth hormone secretagogue receptor): PMID:21258824

Further genes annotated to more specific terms (1):
Kit

Identifier: MP:0011082
Parent terms: is a abnormal digestive system physiology
Child terms with annotated genes: abnormal intestinal peristalsis (1)
